# SAP30L-AS1

Organism: Homo sapiens
Source: miEAA, NPInter precursor

microRNAs (2):
- hsa-mir-222
- hsa-mir-150
